Slc20a1
Mus musculus, miEAA, NPInter mature

microRNAs (10):
- mmu-miR-181a-5p
- mmu-miR-181b-5p
- mmu-miR-181c-5p
- mmu-miR-181d-5p
- mmu-miR-188-3p
- mmu-miR-216a-5p
- mmu-miR-23a-3p
- mmu-miR-23b-3p
- mmu-miR-324-3p
- mmu-miR-382-3p
